# exacerbated

Organism: Homo sapiens
Source: Harmonizome dataset GeneRIF Biological Term Annotations
Set type: biological term
Association: gene-biological term associations from literature-supported statements describing functions of genes
Measurement: association by literature curation

Genes (49):
AGER, AGT, APOE, APP, ATP2B2, BMP4, CALML5, CAMP, CCL11, CCR3, CD34, CETP, CMA1, CRP, CTSB, CTSL, CYP1A1, ENPP1, FAS, FASN, FTO, GSTT1, HBM, HIF1A, IL17RA,
IL18, IL20, JUP, KIFC1, KIT, LGALS1, LGALS9, LRP1, MAOA, MAPK1, MAPT, MED1, OGT, PIGF, PSEN1, RYR2, SNCA, SOD1, TGFB1, TICAM1, TLR2, UCP2, UCP3, VEGFA
